Kinase: TNK1 (tyrosine kinase non receptor 1)
Species: Homo sapiens
Database: KEA3, HIPPIE library
Content: binding partners from HIPPIE

Interacting proteins (22):
- YWHAB (tyrosine 3-monooxygenase/tryptophan 5-monooxygenase activation protein beta)
- ILF3 (interleukin enhancer binding factor 3)
- YWHAQ (tyrosine 3-monooxygenase/tryptophan 5-monooxygenase activation protein theta)
- TNK1 (tyrosine kinase non receptor 1)
- SEC16A (SEC16 homolog A, endoplasmic reticulum export factor)
- GAK (cyclin G associated kinase)
- YWHAZ (tyrosine 3-monooxygenase/tryptophan 5-monooxygenase activation protein zeta)
- CLTC (clathrin heavy chain)
- YWHAG (tyrosine 3-monooxygenase/tryptophan 5-monooxygenase activation protein gamma)
- YWHAH (tyrosine 3-monooxygenase/tryptophan 5-monooxygenase activation protein eta)
- HNRNPH2 (heterogeneous nuclear ribonucleoprotein H2)
- HSP90AA1 (heat shock protein 90 alpha family class A member 1)
- PLCG1 (phospholipase C gamma 1)
- GTSE1 (G2 and S-phase expressed 1)
- CDC37 (cell division cycle 37, HSP90 cochaperone)
- SFN (stratifin)
- JUN (Jun proto-oncogene, AP-1 transcription factor subunit)
- PDGFRA (platelet derived growth factor receptor alpha)
- DDX5 (DEAD-box helicase 5)
- MATR3 (matrin 3)
- HSP90AB1 (heat shock protein 90 alpha family class B member 1)
- HNRNPA1 (heterogeneous nuclear ribonucleoprotein A1)
